Organism: Mus musculus
Source: miEAA, SM2miR mature

microRNAs (1):
mmu-miR-181a-5p

microRNA set: Amphetamine
